Gene set: endoribonuclease complex
Species: Homo sapiens
Database: Harmonizome dataset GO Cellular Component Annotations 2025
Description: A protein complex which is capable of endoribonuclease activity. (Gene Ontology, GO_1902555)
Link: http://amigo.geneontology.org/amigo/term/GO:1902555
Set type: cellular component
Association: gene-cellular component associations from curated gene annotations
Measurement: association by literature curation

Genes (19):
AGO1, DHX9, NLRP2B, RPP40, PRKRA, POP7, AGO2, TSNAX, DICER1, AGO3, POP5, TARBP2, AGO4, PYDC1, RPP25L, RPP25, WDR18, RPP30, SND1
